Organism: Macaca mulatta
Source: Gene Ontology annotations
Aspect: biological process
Evidence codes: IEA electronic annotation

Genes annotated directly: involved in, IEA (7):
- LATS1 (large tumor suppressor kinase 1)
- UFSP2 (UFM1 specific peptidase 2)
- UFL1 (UFM1 specific ligase 1)
- DDRGK1 (DDRGK domain containing 1)
- UBA5 (ubiquitin like modifier activating enzyme 5)
- DNAAF4 (dynein axonemal assembly factor 4)
- UFM1 (ubiquitin fold modifier 1)

Further genes annotated to more specific terms (17):
BRCA1 CDK12 CNOT1 CNOT2 FOXA1 HDAC1 HDAC2 KANK2 KMT2D PAGR1 PAK1 SRARP STRN3 TP63 VPS18 WBP2 ZNF366

GO term: regulation of intracellular estrogen receptor signaling pathway
Any process that modulates the frequency, rate or extent of the activity of an intracellular estrogen receptor signaling pathway.
Identifier: GO:0033146
Synonyms: regulation of estrogen receptor signalling pathway
Parent terms: is a regulation of intracellular steroid hormone receptor signaling pathway
Regulates: regulates estrogen receptor signaling pathway
Child terms with annotated genes: negative regulation of intracellular estrogen receptor signaling pathway (9); positive regulation of intracellular estrogen receptor signaling pathway (8)
